Organism: Homo sapiens
Source: Harmonizome dataset GO Biological Process Annotations 2015
Set type: biological process

Genes (29):
ALAD ALAS1 ALAS2 AMBP ATP5IF1 BDH2 BLVRA BLVRB COX10 COX15 CPOX FECH FXN HMBS HMOX1 HMOX2 HPX IBA57 NFE2L1 PPOX SLC11A2 SLC25A38 SLC25A39 TMEM14C TSPO
UGT1A1 UGT1A4 UROD UROS

Set: heme metabolic process
The chemical reactions and pathways involving heme, any compound of iron complexed in a porphyrin (tetrapyrrole) ring. (Gene Ontology, GO_0042168)
Link: http://amigo.geneontology.org/amigo/term/GO:0042168
